Relations of Homo sapiens VCP in curated interaction databases, through Pathway Commons (part 1 of 2)

VCP interacts with AAR2 (BioGRID) [PMID 28515276]; AASS (BioGRID) [PMID 31536960]; ABCC1 (BioGRID) [PMID 26344197]; ABCC3 (BioGRID) [PMID 26344197]; ABCE1 (BioGRID) [PMID 35562734]; ABCG2 (BioGRID) [PMID 32645369]; ABHD17C (BioGRID) [PMID 27762274]; ABLIM1 (BioGRID) [PMID 29540532]; ACAA1 (BioGRID) [PMID 29540532]; ACACA (BioGRID) [PMID 23383273]; ACADSB (BioGRID) [PMID 29540532]; ACADVL (BioGRID) [PMID 35562734]; ACAT1 (BioGRID) [PMID 35562734]; ACE2 (BioGRID) [PMID 36057605, 36584595]; ACLY (BioGRID) [PMID 35562734]; ACO2 (BioGRID) [PMID 35562734]; ACOX3 (BioGRID) [PMID 35562734]; ACP3 (BioGRID) [PMID 28675297]; ACSL3 (BioGRID) [PMID 35562734]; ACTA1 (BioGRID) [PMID 35562734]; ACTB (BioGRID) [PMID 23383273, 23443559, 35562734]; ACTC1 (BioGRID) [PMID 30890647]; ACTG1 (BioGRID) [PMID 35831314]; ACTN1 (BioGRID) [PMID 23383273]; ACTN4 (BioGRID) [PMID 22863883].
VCP interacts with ACTR1A (BioGRID) [PMID 29540532]; ACTR2 (BioGRID) [PMID 35562734]; ADD1 (BioGRID) [PMID 23383273]; ADH1B (BioGRID) [PMID 35562734]; ADH5 (BioGRID) [PMID 35562734]; ADNP (BioGRID) [PMID 29540532]; ADRB2 (BioGRID) [PMID 23798571, 27887991]; ADRM1 (BioGRID) [PMID 27114451, 35831314]; ADSL (BioGRID) [PMID 29599191]; ADSS2 (BioGRID) [PMID 29540532, 35562734]; AGR2 (BioGRID) [PMID 30575818, 35562734]; AGRN (BioGRID) [PMID 29872149]; AHCY (IntAct/BioGRID) [PMID 28877994, 35562734]; AIMP2 (BioGRID) [PMID 35546148]; AIP (BioGRID) [PMID 29540532]; AKR1B1 (BioGRID) [PMID 29540532, 35562734]; AKR1B10 (BioGRID) [PMID 35562734]; AKR1C1 (BioGRID) [PMID 35562734]; AKR1C2 (BioGRID) [PMID 35562734]; AKT1 (BioGRID) [PMID 16027165, 16551632, 23383273]; AKTIP (BioGRID) [PMID 27512140]; ALAD (BioGRID) [PMID 35562734]; ALB (BioGRID) [PMID 35562734]; ALDH18A1 (BioGRID) [PMID 23383273]; ALDH1A1 (BioGRID) [PMID 35562734].
VCP interacts with ALDH2 (BioGRID) [PMID 35562734]; ALDH3A2 (BioGRID) [PMID 35562734]; ALDH5A1 (BioGRID) [PMID 29599191]; ALKBH5 (BioGRID) [PMID 29540532]; ALS2 (BioGRID) [PMID 23383273]; AMFR (IntAct/DIP/BioGRID/HPRD) [PMID 15331598, 16186510, 16275660, 16407162, 16987818, 17311810 and 20 more]; AMPD2 (BioGRID) [PMID 35831314]; ANAPC7 (BioGRID) [PMID 23383273]; ANKHD1 (BioGRID) [PMID 23383273]; ANKLE2 (BioGRID) [PMID 23443559]; ANKRD13A (BioGRID) [PMID 26797118]; ANKRD13B (BioGRID) [PMID 26797118]; ANKRD13D (BioGRID) [PMID 26797118]; ANKZF1 (BioGRID) [PMID 21896481, 21914798]; ANLN (BioGRID) [PMID 31586073]; ANP32B (BioGRID) [PMID 35562734]; ANXA10 (BioGRID) [PMID 35562734]; ANXA11 (BioGRID) [PMID 29540532]; ANXA2 (BioGRID) [PMID 23383273, 35562734]; ANXA5 (BioGRID) [PMID 23383273, 35562734]; ANXA7 (BioGRID) [PMID 23383273]; AP1B1 (BioGRID) [PMID 23383273]; AP1G1 (BioGRID) [PMID 29540532]; AP2A2 (BioGRID) [PMID 23383273]; AP2B1 (BioGRID) [PMID 29540532].
VCP interacts with AP2M1 (BioGRID) [PMID 29599191]; AP3D1 (BioGRID) [PMID 29540532]; AP3M1 (BioGRID) [PMID 29540532]; APOA1 (BioGRID) [PMID 19164805]; APOB (IntAct/BioGRID) [PMID 18550891, 19164805, 28183703]; APOE (BioGRID) [PMID 31536960]; APP (BioGRID) [PMID 28315680, 31536960]; APPL1 (BioGRID) [PMID 23383273]; AR (BioGRID) [PMID 23652004]; ARF4 (BioGRID) [PMID 35562734]; ARF6 (BioGRID) [PMID 23383273]; ARFGAP2 (BioGRID) [PMID 23383273]; ARFGEF2 (BioGRID) [PMID 23383273]; ARHGAP17 (BioGRID) [PMID 23383273]; ARHGAP24 (BioGRID) [PMID 36168627]; ARHGDIA (BioGRID) [PMID 35562734]; ARHGEF2 (BioGRID) [PMID 23383273]; ARIH1 (BioGRID) [PMID 23383273]; ARIH2 (BioGRID) [PMID 23383273]; ARMC5 (BioGRID) [PMID 35687106]; ARMCX3 (BioGRID) [PMID 31536960]; ARPC2 (BioGRID) [PMID 23383273]; ARRB2 (IntAct/BioGRID) [PMID 17620599]; ASPH (BioGRID) [PMID 31536960, 35562734]; ASPM (IntAct) [PMID 28436967].
VCP interacts with ASPSCR1 (IntAct/BioGRID) [PMID 18775313, 21900206, 22207755, 22350894, 23383273, 23443559 and 15 more]; ASXL1 (BioGRID) [PMID 36180891]; ASXL2 (BioGRID) [PMID 36180891]; ATAD3A (BioGRID) [PMID 26344197, 29599191]; ATAD3B (BioGRID) [PMID 26344197]; ATF1 (BioGRID) [PMID 25192599, 36300783]; ATG14 (BioGRID) [PMID 35842429]; ATG16L1 (BioGRID) [PMID 30196744, 37689310]; ATG5 (IntAct/BioGRID) [PMID 25416956, 31515488]; ATG9A (IntAct/BioGRID) [PMID 28514442]; ATL3 (BioGRID) [PMID 35562734]; ATP1A1 (BioGRID) [PMID 35562734, 35681168]; ATP2A2 (BioGRID) [PMID 31536960, 35562734]; ATP5F1A (BioGRID) [PMID 35562734]; ATP5F1B (BioGRID) [PMID 31536960, 35562734]; ATP5ME (BioGRID) [PMID 29540532]; ATP6V1A (BioGRID) [PMID 31536960]; ATP6V1D (HPRD) [PMID 11913976]; ATP6V1E1 (BioGRID) [PMID 31536960]; ATXN1 (IntAct/BioGRID) [PMID 23652004, 32814053]; ATXN10 (BioGRID) [PMID 23383273]; ATXN3 (IntAct/BioGRID/HPRD) [PMID 12944474, 14749733, 16525503, 16822850, 18199748, 19175675 and 14 more]; ATXN7 (BioGRID) [PMID 23652004]; AUP1 (BioGRID) [PMID 21857022, 29540532, 35271311]; AURKB (BioGRID) [PMID 31586073].
VCP interacts with AVPR2 (BioGRID) [PMID 18048502]; BAD (BioGRID) [PMID 23383273]; BAG1 (BioGRID) [PMID 34428256]; BAG2 (BioGRID) [PMID 23383273]; BAG5 (BioGRID) [PMID 32850835]; BAG6 (BioGRID) [PMID 21636303, 23383273, 23665563, 32645369]; BAIAP2L1 (BioGRID) [PMID 23383273]; BAP1 (BioGRID) [PMID 34591877, 35446349]; BARD1 (BioGRID) [PMID 29180510]; BAX (BioGRID) [PMID 23383273]; BCAP31 (BioGRID) [PMID 34079125, 35562734]; BCAR1 (BioGRID) [PMID 29540532]; BCAR3 (IntAct) [PMID 17353931]; BCAT1 (BioGRID) [PMID 29540532]; BCCIP (BioGRID) [PMID 23383273]; BCKDHA (BioGRID) [PMID 31536960]; BCKDHB (BioGRID) [PMID 31536960]; BCKDK (BioGRID) [PMID 29540532]; BCLAF1 (BioGRID) [PMID 23383273]; BCS1L (BioGRID) [PMID 29599191]; BID (BioGRID) [PMID 23383273]; BIK (BioGRID) [PMID 31387940]; BIN3 (BioGRID) [PMID 29599191]; BMI1 (IntAct) [PMID 34316702]; BRAT1 (BioGRID) [PMID 23383273].
VCP interacts with BRCA1 (BioGRID) [PMID 10855792, 26831064, 29180510]; BRCC3 (BioGRID) [PMID 29540532]; BRD4 (BioGRID) [PMID 31239290, 32416067]; BRIX1 (BioGRID) [PMID 29540532]; BRSK2 (BioGRID) [PMID 23907667]; BSG (BioGRID) [PMID 23383273]; BTF3 (BioGRID) [PMID 33644029, 35562734]; BTRC (BioGRID) [PMID 24248593, 24429874, 26112410, 28443643]; BUD23 (BioGRID) [PMID 21988832]; BZW2 (BioGRID) [PMID 23383273]; C1QBP (BioGRID) [PMID 35562734]; C2CD5 (BioGRID) [PMID 29540532]; C3 (BioGRID) [PMID 36300783]; CAAP1 (BioGRID) [PMID 23383273]; CAB39 (BioGRID) [PMID 23383273]; CACNA1C (IntAct/BioGRID) [PMID 21186355, 21653829]; CAD (BioGRID) [PMID 35562734]; CALB2 (BioGRID) [PMID 35562734]; CALCOCO2 (BioGRID) [PMID 30309841]; CALR (BioGRID) [PMID 26344197]; CALU (BioGRID) [PMID 26344197]; CANX (IntAct/BioGRID) [PMID 17948026, 23383273, 26344197, 31536960, 35271311]; CAP1 (BioGRID) [PMID 35562734]; CAPG (BioGRID) [PMID 35562734]; CAPNS1 (BioGRID) [PMID 35562734].
VCP interacts with CAPRIN1 (BioGRID) [PMID 35562734, 35831314]; CAPZB (BioGRID) [PMID 29540532]; CASP7 (BioGRID) [PMID 23383273]; CASP9 (BioGRID) [PMID 23383273]; CASR (BioGRID) [PMID 16513638]; CAV1 (IntAct/BioGRID) [PMID 23335559, 24089527, 29599191, 31980649, 35562734]; CAV2 (IntAct/BioGRID) [PMID 31980649]; CBR1 (BioGRID) [PMID 35562734]; CCDC124 (BioGRID) [PMID 29599191]; CCDC134 (BioGRID) [PMID 23383273]; CCDC8 (BioGRID) [PMID 24711643]; CCNB1 (BioGRID) [PMID 23383273, 23443559]; CCNF (BioGRID) [PMID 31577344, 33729478, 36114006]; CCT2 (BioGRID) [PMID 23190606, 23383273]; CCT3 (BioGRID) [PMID 23383273, 35562734]; CCT4 (BioGRID) [PMID 23383273, 35562734]; CCT5 (BioGRID) [PMID 22939629, 23383273]; CCT6A (BioGRID) [PMID 23383273, 35562734]; CCT7 (BioGRID) [PMID 23383273]; CCT8 (BioGRID) [PMID 23383273, 35562734]; CD151 (BioGRID) [PMID 29599191]; CD247 (IntAct) [PMID 24502978]; CD3D (BioGRID) [PMID 15331598, 17872946]; CD4 (BioGRID) [PMID 22090097]; CDC25A (BioGRID) [PMID 24429874].
VCP interacts with CDC27 (BioGRID) [PMID 23383273]; CDC37 (BioGRID) [PMID 23383273]; CDC42 (BioGRID) [PMID 31871319, 35562734]; CDC42EP1 (BioGRID) [PMID 23383273]; CDC42EP4 (BioGRID) [PMID 23383273]; CDC73 (BioGRID) [PMID 27462432]; CDK1 (BioGRID) [PMID 23383273]; CDK2 (BioGRID) [PMID 21319273, 23443559]; CDK2AP1 (BioGRID) [PMID 23383273]; CDK4 (BioGRID) [PMID 23383273]; CDKN1A (BioGRID) [PMID 23383273]; CDKN1B (BioGRID) [PMID 23383273]; CDKN2A (BioGRID) [PMID 29540532]; CDKN2AIP (BioGRID) [PMID 23383273]; CENPH (BioGRID) [PMID 23383273]; CEP19 (IntAct/BioGRID) [PMID 25416956, 32296183]; CEP350 (BioGRID) [PMID 35271311]; CEP55 (BioGRID) [PMID 23383273, 23443559]; CES1 (BioGRID) [PMID 35562734]; CFL1 (BioGRID) [PMID 35562734]; CFTR (IntAct/BioGRID) [PMID 16621797, 16954204, 17110338, 17272822, 18216283, 19828134 and 3 more]; CHEK1 (BioGRID) [PMID 23383273]; CHEK2 (IntAct/BioGRID) [PMID 17525332, 29599191]; CHMP4B (IntAct/BioGRID) [PMID 26496610]; CHMP4C (BioGRID) [PMID 31586073].
VCP interacts with CIAO1 (BioGRID) [PMID 37689310]; CIDEC (BioGRID) [PMID 23383273]; CILK1 (BioGRID) [PMID 23383273]; CIP2A (BioGRID) [PMID 23383273]; CLASP1 (BioGRID) [PMID 23383273]; CLCF1 (BioGRID) [PMID 29599191]; CLGN (BioGRID) [PMID 26344197]; CLIC1 (BioGRID) [PMID 35562734]; CLIC4 (BioGRID) [PMID 29540532]; CLN6 (BioGRID) [PMID 18811591]; CLTA (BioGRID) [PMID 8413590]; CLTC (BioGRID) [PMID 35831314]; CLUAP1 (BioGRID) [PMID 26389662]; CMAS (BioGRID) [PMID 29540532]; CNBP (BioGRID) [PMID 29540532, 29599191, 35562734]; CNDP2 (BioGRID) [PMID 29540532]; CNIH4 (BioGRID) [PMID 29540532, 29599191]; CNOT10 (BioGRID) [PMID 23383273]; CNOT2 (BioGRID) [PMID 23383273]; CNOT3 (IntAct) [PMID 32814053]; CNOT8 (BioGRID) [PMID 23383273]; CNOT9 (BioGRID) [PMID 23383273]; COG4 (BioGRID) [PMID 23383273]; COG5 (BioGRID) [PMID 23383273]; COIL (BioGRID) [PMID 23383273].
VCP interacts with COL1A1 (BioGRID) [PMID 33961781]; COL1A2 (BioGRID) [PMID 33961781]; COLEC10 (HPRD) [PMID 16236267]; COLGALT1 (BioGRID) [PMID 35562734]; COMMD1 (BioGRID) [PMID 23383273]; COMMD2 (BioGRID) [PMID 29540532]; COMMD6 (BioGRID) [PMID 23383273]; COMT (BioGRID) [PMID 23383273]; COPA (BioGRID) [PMID 35562734]; COPE (BioGRID) [PMID 23383273]; COPG1 (BioGRID) [PMID 35562734]; COPS3 (BioGRID) [PMID 23383273, 35831314]; COPS5 (IntAct/BioGRID) [PMID 19826004, 21145461]; COPS7A (BioGRID) [PMID 23383273]; COPZ1 (BioGRID) [PMID 29540532]; COQ8A (BioGRID) [PMID 23383273]; CORO1B (BioGRID) [PMID 29599191]; CORO1C (BioGRID) [PMID 31536960, 35562734]; CORO7 (BioGRID) [PMID 29540532]; COX17 (BioGRID) [PMID 29599191]; COX4I1 (BioGRID) [PMID 29540532, 31536960]; COX7B (BioGRID) [PMID 31536960]; COX7C (BioGRID) [PMID 31536960]; COX8A (BioGRID) [PMID 31536960]; CP (BioGRID) [PMID 29540532].
VCP interacts with CRBN (BioGRID) [PMID 26990986]; CRMP1 (IntAct/BioGRID) [PMID 21900206]; CRY2 (BioGRID) [PMID 25756610]; CS (BioGRID) [PMID 35562734]; CSK (BioGRID) [PMID 23383273]; CSNK2B (BioGRID) [PMID 23383273]; CSTF1 (BioGRID) [PMID 29180510]; CTBP1 (IntAct) [PMID 31041561]; CTNNA1 (BioGRID) [PMID 23383273]; CTNNB1 (BioGRID) [PMID 34079125]; CTNNBL1 (BioGRID) [PMID 23383273]; CTNND1 (BioGRID) [PMID 23383273, 29540532, 35562734]; CTPS1 (BioGRID) [PMID 35562734]; CTSC (BioGRID) [PMID 35562734]; CTSD (BioGRID) [PMID 35562734]; CTTN (IntAct) [PMID 28877994]; CUL1 (IntAct/BioGRID) [PMID 18775313, 22466964, 26112410, 28443643]; CUL2 (IntAct/DIP/BioGRID) [PMID 18775313, 21145461, 22466964]; CUL3 (IntAct/DIP/BioGRID) [PMID 18775313, 21145461, 22466964, 35563538]; CUL4A (IntAct/DIP/BioGRID) [PMID 22466964]; CUL4B (BioGRID) [PMID 29540532]; CUL5 (BioGRID) [PMID 23383273]; CUL7 (BioGRID) [PMID 23383273, 24711643]; CXCR2 (IntAct) [PMID 21876773]; CYB5B (BioGRID) [PMID 35562734].
VCP interacts with CYC1 (BioGRID) [PMID 31536960]; CYCS (BioGRID) [PMID 29599191]; CYFIP2 (BioGRID) [PMID 31536960]; CYLD (BioGRID) [PMID 27591049]; CYP2C9 (BioGRID) [PMID 34079125]; CYRIB (BioGRID) [PMID 35562734]; DAP3 (BioGRID) [PMID 23443559]; DCAF11 (BioGRID) [PMID 22863883]; DCAF7 (BioGRID) [PMID 23443559]; DDA1 (BioGRID) [PMID 37689310]; DDAH1 (BioGRID) [PMID 29540532]; DDB1 (IntAct) [PMID 18775313]; DDB2 (BioGRID) [PMID 32789493]; DDIAS (BioGRID) [PMID 23383273]; DDOST (BioGRID) [PMID 35562734]; DDX24 (BioGRID) [PMID 35864588]; DDX3X (BioGRID) [PMID 35562734, 36300783]; DDX5 (BioGRID) [PMID 35562734]; DDX54 (BioGRID) [PMID 23443559]; DECR1 (BioGRID) [PMID 35562734]; DEK (BioGRID) [PMID 35562734, 35831314]; DERL1 (IntAct/BioGRID/HPRD) [PMID 15215856, 16186509, 16186510, 16289116, 16901789, 17872946 and 12 more]; DERL2 (IntAct/BioGRID) [PMID 16186509, 21909096, 22119785, 23867461]; DES (BioGRID) [PMID 31536960]; DET1 (BioGRID) [PMID 37689310].
VCP interacts with DGAT2 (IntAct/BioGRID) [PMID 24820123]; DGCR6 (BioGRID) [PMID 24722188]; DHFR2 (BioGRID) [PMID 34079125]; DHX15 (BioGRID) [PMID 35562734]; DIAPH3 (BioGRID) [PMID 23383273]; DICER1 (BioGRID) [PMID 35831314]; DIO2 (BioGRID) [PMID 24196352]; DIRAS3 (BioGRID) [PMID 34079125]; DISC1 (IntAct) [PMID 31413325]; DLD (IntAct/BioGRID) [PMID 29128334]; DNAAF5 (BioGRID) [PMID 29540532]; DNAJA1 (BioGRID) [PMID 35562734, 35831314]; DNAJA2 (BioGRID) [PMID 35562734]; DNAJB1 (BioGRID) [PMID 35562734]; DNAJB11 (BioGRID) [PMID 23443559]; DNAJB9 (BioGRID) [PMID 18400946]; DNAJC10 (BioGRID) [PMID 18400946]; DNAJC11 (BioGRID) [PMID 35271311]; DNAJC22 (BioGRID) [PMID 33957083]; DNASE2 (BioGRID) [PMID 29599191]; DNM1L (IntAct/BioGRID) [PMID 29128334, 35562734]; DNM2 (BioGRID) [PMID 29540532, 35562734]; DNM3 (BioGRID) [PMID 23383273]; DOCK7 (BioGRID) [PMID 23383273]; DOK2 (IntAct/BioGRID) [PMID 31980649].
VCP interacts with DOT1L (BioGRID) [PMID 35850772]; DPYSL2 (BioGRID) [PMID 35562734]; DSP (BioGRID) [PMID 23383273, 23443559]; DSTN (BioGRID) [PMID 22939629]; DTNB (IntAct/BioGRID) [PMID 25416956, 31515488, 32296183]; DUSP9 (BioGRID) [PMID 23383273]; DUX4 (BioGRID) [PMID 26816005]; DYNC1H1 (BioGRID) [PMID 35562734]; DYNC1I2 (BioGRID) [PMID 23383273]; DYNC1LI1 (BioGRID) [PMID 23383273]; DYNC1LI2 (BioGRID) [PMID 29540532]; DYNLRB1 (BioGRID) [PMID 29540532]; ECH1 (IntAct) [PMID 29426014]; EDEM1 (BioGRID) [PMID 32423001]; EEA1 (BioGRID) [PMID 21556036]; EEF1A1 (BioGRID) [PMID 35562734, 36300783]; EEF1A2 (BioGRID) [PMID 23443559]; EEF1B2 (BioGRID) [PMID 35562734]; EEF1D (BioGRID) [PMID 35562734]; EEF1G (BioGRID) [PMID 35562734]; EFHD2 (BioGRID) [PMID 35562734]; EFTUD2 (BioGRID) [PMID 28515276]; EGLN3 (BioGRID) [PMID 26972000]; EIF2S1 (BioGRID) [PMID 35562734]; EIF2S3 (BioGRID) [PMID 35562734].
VCP interacts with EIF3A (BioGRID) [PMID 35562734]; EIF3CL (BioGRID) [PMID 35562734]; EIF3F (BioGRID) [PMID 31527668]; EIF3I (BioGRID) [PMID 35562734]; EIF3J (BioGRID) [PMID 35562734]; EIF3K (BioGRID) [PMID 29540532]; EIF3L (BioGRID) [PMID 35562734]; EIF4A1 (BioGRID) [PMID 35562734]; EIF4A2 (BioGRID) [PMID 23383273]; EIF4B (BioGRID) [PMID 35562734]; EIF4G1 (BioGRID) [PMID 35562734]; EIF4G2 (BioGRID) [PMID 29540532]; EIF5A (BioGRID) [PMID 23383273, 35562734]; ELAVL1 (BioGRID) [PMID 23618873]; ELAVL4 (IntAct/BioGRID) [PMID 27762274, 32814053]; EMC1 (BioGRID) [PMID 29540532]; EMC2 (BioGRID) [PMID 27342126, 31536960]; EMC8 (BioGRID) [PMID 31536960]; EML4 (BioGRID) [PMID 35831314]; ENO1 (BioGRID) [PMID 35562734]; ENTR1 (BioGRID) [PMID 23383273]; ENTREP3 (IntAct/BioGRID) [PMID 28514442]; EP300 (BioGRID) [PMID 33742100]; EPHX1 (BioGRID) [PMID 35562734]; EPM2A (BioGRID) [PMID 28675297].
VCP interacts with EPPK1 (BioGRID) [PMID 23443559]; EPS8L1 (BioGRID) [PMID 29599191]; EPSTI1 (IntAct/BioGRID) [PMID 27762274, 32814053]; ERCC3 (BioGRID) [PMID 33381997]; ERCC6 (BioGRID) [PMID 26826127, 33703976]; ERCC8 (BioGRID) [PMID 26826127]; ERLIN1 (BioGRID) [PMID 29599191, 35271311]; ERP29 (BioGRID) [PMID 35562734]; ERP44 (BioGRID) [PMID 29540532]; ESPL1 (BioGRID) [PMID 23383273]; ESR1 (BioGRID) [PMID 20348541]; ESR2 (BioGRID) [PMID 29509190]; ESS2 (BioGRID) [PMID 23443559]; ETFA (BioGRID) [PMID 35562734]; ETFDH (BioGRID) [PMID 31536960]; EWSR1 (BioGRID) [PMID 29884807]; EYA3 (BioGRID) [PMID 28675297]; EZH2 (BioGRID) [PMID 24457600, 36517590]; EZR (BioGRID) [PMID 35562734]; F7 (BioGRID) [PMID 23443559]; FAF1 (IntAct/DIP/BioGRID) [PMID 15743842, 18775313, 20057067, 21645854, 21914798, 22102026 and 9 more]; FAF2 (IntAct/DIP/BioGRID) [PMID 18711132, 18775313, 18835813, 22119785, 22350894, 22466964 and 8 more]; FAM120A (BioGRID) [PMID 29540532]; FAM136A (BioGRID) [PMID 29599191]; FAM20C (BioGRID) [PMID 32149426].
VCP interacts with FANCD2 (BioGRID) [PMID 31180492]; FANCI (BioGRID) [PMID 23383273]; FARSB (BioGRID) [PMID 35562734]; FAS (BioGRID) [PMID 35562734]; FBF1 (BioGRID) [PMID 23443559]; FBXL19 (BioGRID) [PMID 32002125]; FBXL2 (BioGRID) [PMID 28614300]; FBXO2 (BioGRID) [PMID 15723043]; FBXO43 (BioGRID) [PMID 34645483]; FBXO45 (BioGRID) [PMID 35271311]; FBXO6 (BioGRID) [PMID 15723043]; FBXW11 (BioGRID) [PMID 24248593]; FCHSD2 (IntAct/BioGRID) [PMID 18654987]; FDPS (BioGRID) [PMID 35562734]; FECH (BioGRID) [PMID 29540532]; FEN1 (BioGRID) [PMID 35562734]; FERMT2 (BioGRID) [PMID 23383273]; FGD5 (BioGRID) [PMID 33762435]; FGF11 (BioGRID) [PMID 28027390]; FHOD1 (BioGRID) [PMID 23383273]; FIGNL1 (BioGRID) [PMID 29599191]; FKBP15 (BioGRID) [PMID 23383273]; FKBP4 (BioGRID) [PMID 35562734]; FLII (BioGRID) [PMID 35831314]; FLNB (BioGRID) [PMID 22939629].
VCP interacts with FLOT1 (BioGRID) [PMID 29540532]; FMR1 (IntAct) [PMID 32525608]; FN1 (BioGRID) [PMID 19738201, 35562734]; FNBP1 (BioGRID) [PMID 35831314]; FNDC3A (BioGRID) [PMID 32963011]; FSD1 (BioGRID) [PMID 29599191]; FUS (BioGRID) [PMID 25192599, 36300783]; FXR1 (BioGRID) [PMID 35562734]; G3BP1 (BioGRID) [PMID 26777405, 34739333, 35562734]; G3BP2 (BioGRID) [PMID 23383273]; G6PD (BioGRID) [PMID 35562734]; GABARAPL1 (BioGRID) [PMID 29149599]; GABRA1 (BioGRID) [PMID 26945068]; GAPDH (BioGRID) [PMID 35562734]; GARS1 (BioGRID) [PMID 35562734]; GATAD2A (BioGRID) [PMID 35831314]; GBE1 (BioGRID) [PMID 35562734]; GBF1 (BioGRID) [PMID 23383273]; GET1 (BioGRID) [PMID 35271311]; GET4 (BioGRID) [PMID 23383273]; GGA1 (BioGRID) [PMID 23383273]; GGA2 (BioGRID) [PMID 23383273]; GGH (BioGRID) [PMID 35562734]; GIGYF2 (BioGRID) [PMID 23443559]; GINS1 (BioGRID) [PMID 36065190].
VCP interacts with GJD3 (BioGRID) [PMID 34079125]; GLB1 (BioGRID) [PMID 23443559]; GLDC (BioGRID) [PMID 34244482]; GLRX3 (BioGRID) [PMID 35562734]; GLUD1 (BioGRID) [PMID 29540532]; GLUL (BioGRID) [PMID 28320958]; GNA11 (BioGRID) [PMID 29540532]; GNAO1 (IntAct) [PMID 32814053]; GNE (BioGRID) [PMID 35562734]; GOLGA2 (BioGRID) [PMID 34079125]; GOLGA3 (BioGRID) [PMID 29540532]; GOLPH3L (BioGRID) [PMID 23383273]; GOT2 (BioGRID) [PMID 35562734]; GRB2 (IntAct/BioGRID) [PMID 25814554]; GRHPR (BioGRID) [PMID 29540532]; GRIN2D (BioGRID) [PMID 23443559]; GRN (BioGRID) [PMID 35562734]; GRWD1 (BioGRID) [PMID 23443559, 29991511]; GSK3A (BioGRID) [PMID 29540532]; GSK3B (BioGRID) [PMID 30711629]; GSPT1 (BioGRID) [PMID 35562734]; GSR (BioGRID) [PMID 35562734]; GSTO1 (BioGRID) [PMID 35562734]; GSTZ1 (BioGRID) [PMID 29540532, 35562734]; GTF3C1 (BioGRID) [PMID 23383273].
VCP interacts with GTF3C3 (BioGRID) [PMID 23383273]; GTF3C5 (BioGRID) [PMID 23383273, 23443559]; GZMK (BioGRID) [PMID 20876349]; H1-10 (BioGRID) [PMID 29540532]; H1-5 (BioGRID) [PMID 35562734]; H2AJ (BioGRID) [PMID 23383273]; H2AX (BioGRID) [PMID 36300783]; H2AZ2 (BioGRID) [PMID 23443559]; H2BC15 (BioGRID) [PMID 36300783]; H2BC18 (BioGRID) [PMID 35562734]; H3-3A (BioGRID) [PMID 35562734]; H3-3B (BioGRID) [PMID 35562734]; H3C13 (BioGRID) [PMID 35831314]; H3C14 (BioGRID) [PMID 35831314]; H3C15 (BioGRID) [PMID 35831314]; H4C1 (BioGRID) [PMID 35562734]; H4C11 (BioGRID) [PMID 35562734]; H4C12 (BioGRID) [PMID 35562734]; H4C13 (BioGRID) [PMID 35562734]; H4C14 (BioGRID) [PMID 35562734]; H4C15 (BioGRID) [PMID 35562734]; H4C16 (BioGRID) [PMID 35562734]; H4C2 (BioGRID) [PMID 35562734]; H4C3 (BioGRID) [PMID 35562734]; H4C4 (BioGRID) [PMID 35562734].
VCP interacts with H4C5 (BioGRID) [PMID 35562734]; H4C6 (BioGRID) [PMID 35562734]; H4C8 (BioGRID) [PMID 35562734]; H4C9 (BioGRID) [PMID 35562734]; HADH (BioGRID) [PMID 35562734]; HADHA (BioGRID) [PMID 35562734]; HAUS1 (BioGRID) [PMID 23383273]; HAUS4 (BioGRID) [PMID 29540532]; HAX1 (BioGRID) [PMID 29540532]; HDAC2 (BioGRID) [PMID 35831314]; HDAC5 (BioGRID) [PMID 21081666]; HDAC6 (BioGRID/HPRD) [PMID 11689694, 18261755, 27623077]; HDGF (BioGRID) [PMID 35562734]; HDLBP (BioGRID) [PMID 23383273, 36244648]; HEATR1 (BioGRID) [PMID 23383273]; HECTD1 (BioGRID) [PMID 33711283]; HELLS (BioGRID) [PMID 23383273]; HERC5 (BioGRID) [PMID 34147029]; HERPUD1 (BioGRID/HPRD) [PMID 16289116, 18656546]; HEXIM1 (BioGRID) [PMID 29845934]; HEY1 (BioGRID) [PMID 27129302]; HIF1A (IntAct/BioGRID) [PMID 18775313]; HINT1 (BioGRID) [PMID 29540532]; HIP1R (BioGRID) [PMID 23383273]; HK1 (BioGRID) [PMID 31536960].
VCP interacts with HLA-A (BioGRID) [PMID 20702414, 35562734]; HLA-B (IntAct/BioGRID) [PMID 17353931]; HLA-DRB1 (BioGRID) [PMID 18022694]; HM13 (BioGRID) [PMID 35562734]; HMGB1 (BioGRID) [PMID 35562734]; HMGCR (IntAct/BioGRID) [PMID 21343306]; HMOX2 (BioGRID) [PMID 31536960]; HNF1A (BioGRID) [PMID 18160415]; HNRNPA1 (BioGRID) [PMID 23383273, 35562734, 36300783]; HNRNPA2B1 (BioGRID) [PMID 35562734, 36300783]; HNRNPC (BioGRID) [PMID 35831314]; HNRNPD (BioGRID) [PMID 35562734]; HNRNPH1 (BioGRID) [PMID 23443559, 35562734, 36300783]; HNRNPH2 (BioGRID) [PMID 23383273, 29540532]; HNRNPH3 (BioGRID) [PMID 23383273]; HNRNPK (BioGRID) [PMID 26344197]; HNRNPUL2 (BioGRID) [PMID 29540532]; HOOK1 (BioGRID) [PMID 23383273]; HPRT1 (BioGRID) [PMID 35562734]; HPX (BioGRID) [PMID 29540532]; HRNR (BioGRID) [PMID 36300783]; HS1BP3 (BioGRID) [PMID 23383273]; HSBP1 (BioGRID) [PMID 23383273]; HSF1 (BioGRID) [PMID 35271311, 36339263]; HSP90AA1 (BioGRID) [PMID 16621797, 23383273, 31536960, 36300783].
VCP interacts with HSP90AB1 (BioGRID) [PMID 23383273, 31536960]; HSP90B1 (BioGRID) [PMID 26344197]; HSP90B2P (BioGRID) [PMID 23383273]; HSPA1A (BioGRID/HPRD) [PMID 16306228, 23383273, 32687490, 35562734]; HSPA1B (BioGRID/HPRD) [PMID 16306228, 23383273, 32687490, 35562734]; HSPA4 (BioGRID) [PMID 16621797, 23383273, 35562734]; HSPA5 (BioGRID) [PMID 23383273, 35562734, 36042349]; HSPA7 (BioGRID) [PMID 23383273, 32687490, 35562734]; HSPA8 (BioGRID) [PMID 16621797, 22939629, 23383273, 32687490, 35562734, 35831314 and 1 more]; HSPB1 (BioGRID) [PMID 23383273, 35562734]; HSPD1 (BioGRID) [PMID 23443559]; HSPE1 (BioGRID) [PMID 23383273]; HSPH1 (BioGRID) [PMID 35562734]; HTRA2 (BioGRID) [PMID 26389662]; HTT (IntAct/BioGRID) [PMID 20126661, 23383273, 23652004, 25959826, 27561680, 30069866 and 2 more]; HUWE1 (BioGRID) [PMID 23383273, 25147182]; HYOU1 (BioGRID) [PMID 35562734]; IARS1 (BioGRID) [PMID 35562734]; IDH1 (BioGRID) [PMID 35562734]; IDH2 (BioGRID) [PMID 35562734]; IDI1 (BioGRID) [PMID 29540532]; IFITM3 (IntAct/BioGRID) [PMID 30833792, 32243810]; IFT56 (BioGRID) [PMID 26389662]; IFT74 (BioGRID) [PMID 26389662]; IFT88 (IntAct/BioGRID) [PMID 26389662, 27173435].
VCP interacts with IGKV4-1 (BioGRID) [PMID 35562734]; IKBKE (IntAct/BioGRID) [PMID 17353931]; IMMT (BioGRID) [PMID 35562734]; IMPA1 (BioGRID) [PMID 29540532]; INF2 (BioGRID) [PMID 23383273]; INS (BioGRID) [PMID 32457219]; INSIG1 (BioGRID) [PMID 16168377, 18835813, 19815544]; INSIG2 (BioGRID) [PMID 19815544]; IP6K1 (BioGRID) [PMID 29540532, 35271311]; IPO4 (BioGRID) [PMID 26344197]; IPO5 (BioGRID) [PMID 35562734]; IPO7 (BioGRID) [PMID 35562734]; IQCB1 (BioGRID) [PMID 23383273]; IQGAP1 (BioGRID) [PMID 23443559, 28970065]; IQGAP2 (BioGRID) [PMID 28970065]; IQGAP3 (BioGRID) [PMID 28970065]; IRF2BP1 (BioGRID) [PMID 29540532]; IRS4 (BioGRID) [PMID 23443559]; ISG15 (BioGRID) [PMID 16009940, 33024031, 34599178]; ISYNA1 (BioGRID) [PMID 26344197]; ITFG1 (BioGRID) [PMID 25437307]; ITGA4 (BioGRID) [PMID 22623428]; ITGB1 (BioGRID) [PMID 15723043]; ITGB4 (IntAct/BioGRID) [PMID 26496610]; ITPR1 (BioGRID) [PMID 19240031].
VCP interacts with ITPR3 (BioGRID) [PMID 28614300]; JAK2 (BioGRID/HPRD) [PMID 11087817]; JUN (IntAct) [PMID 25609649]; JUP (BioGRID) [PMID 35562734]; KARS1 (BioGRID) [PMID 35562734]; KAT6A (BioGRID) [PMID 36180891]; KATNAL2 (BioGRID) [PMID 29599191, 35831314]; KBTBD4 (BioGRID) [PMID 33417871]; KCMF1 (BioGRID) [PMID 23383273, 29540532]; KCNK3 (IntAct) [PMID 36012204]; KCTD9 (BioGRID) [PMID 35562734, 36055981]; KDM3B (BioGRID) [PMID 23383273]; KDSR (BioGRID) [PMID 26344197]; KEAP1 (BioGRID) [PMID 30126895]; KHSRP (BioGRID) [PMID 35562734]; KIF14 (BioGRID) [PMID 31586073]; KIF20A (IntAct/BioGRID) [PMID 26496610]; KIFBP (BioGRID) [PMID 23383273]; KNTC1 (BioGRID) [PMID 29540532]; KPNB1 (BioGRID) [PMID 35562734]; KRT1 (BioGRID) [PMID 35562734]; KRT10 (BioGRID) [PMID 35562734]; KRT14 (BioGRID) [PMID 35562734]; KRT16 (BioGRID) [PMID 35562734]; KRT17 (BioGRID) [PMID 29859926].
VCP interacts with KRT2 (BioGRID) [PMID 35562734]; KRT20 (BioGRID) [PMID 35562734]; KRT5 (BioGRID) [PMID 35562734]; KRT6A (BioGRID) [PMID 35562734]; KRT8 (BioGRID) [PMID 35562734]; KRT81 (BioGRID) [PMID 35562734]; KRT9 (BioGRID) [PMID 35562734]; L1TD1 (IntAct) [PMID 25702638]; L3MBTL1 (IntAct/DIP/BioGRID) [PMID 22120668, 23652004]; LACTB (BioGRID) [PMID 31536960]; LACTB2 (BioGRID) [PMID 35562734]; LAMP1 (BioGRID) [PMID 29941173]; LAMP2 (BioGRID) [PMID 29941173]; LARP7 (BioGRID) [PMID 26725010, 29845934]; LASP1 (BioGRID) [PMID 35562734]; LDHA (BioGRID) [PMID 35562734]; LDHB (BioGRID) [PMID 35562734]; LGALS3BP (IntAct) [PMID 18775313]; LGALS9 (BioGRID) [PMID 31995728]; LINC01554 (BioGRID) [PMID 30809309]; LMAN1 (BioGRID) [PMID 22337587]; LMBR1L (BioGRID) [PMID 31073040]; LMNA (BioGRID) [PMID 23383273, 35562734]; LMNB2 (BioGRID) [PMID 23383273]; LNPK (BioGRID) [PMID 27716508].
VCP interacts with LNX1 (IntAct/BioGRID) [PMID 25416956, 29892012, 32296183]; LONP1 (BioGRID) [PMID 31536960]; LOXL2 (BioGRID) [PMID 31409639]; LRBA (BioGRID) [PMID 22863883]; LRIG1 (BioGRID) [PMID 23383273]; LRPPRC (BioGRID) [PMID 31536960]; LRRC15 (BioGRID) [PMID 35562734]; LRRC59 (BioGRID) [PMID 31536960, 35562734]; LRRFIP1 (BioGRID) [PMID 35831314]; LRRK2 (IntAct) [PMID 31046837]; LSM2 (BioGRID) [PMID 29540532]; LYAR (BioGRID) [PMID 23383273]; LZIC (IntAct/BioGRID) [PMID 27762274, 32814053]; MAGEA3 (BioGRID) [PMID 31267705]; MAGT1 (BioGRID) [PMID 29599191]; MAP1LC3A (BioGRID) [PMID 21909394]; MAP1LC3B (BioGRID) [PMID 27561680, 29149599, 29941173, 33545068]; MAP2K1 (BioGRID) [PMID 23383273, 27684187]; MAP3K3 (IntAct) [PMID 14743216]; MAP4K4 (BioGRID) [PMID 29540532]; MAP7D3 (BioGRID) [PMID 23383273]; MAPK1 (BioGRID) [PMID 23383273, 35562734]; MAPK13 (BioGRID) [PMID 23383273]; MAPK3 (BioGRID) [PMID 23383273]; MAPK8IP2 (IntAct/BioGRID) [PMID 21900206].
VCP interacts with MAPT (IntAct) [PMID 35063084]; MARCHF5 (BioGRID) [PMID 34964862]; MARCKS (BioGRID) [PMID 35562734]; MARCKSL1 (BioGRID) [PMID 35562734]; MARK2 (BioGRID) [PMID 23383273]; MAT2A (BioGRID) [PMID 35271311]; MATR3 (BioGRID) [PMID 29884807]; MAX (BIND) [PMID 12808131]; MCC (IntAct/BioGRID) [PMID 17353931]; MCM2 (BioGRID) [PMID 25963833, 35562734]; MCM3 (BioGRID) [PMID 35562734]; MCMBP (BioGRID) [PMID 36300783]; MDH1 (BioGRID) [PMID 35562734]; MDH2 (BioGRID) [PMID 35562734]; MDM2 (BioGRID) [PMID 23383273, 24147044, 34099490]; MDN1 (BioGRID) [PMID 23383273]; MDP1 (BioGRID) [PMID 28675297]; ME1 (BioGRID) [PMID 35562734]; MED15 (BioGRID) [PMID 29540532]; MEN1 (BioGRID) [PMID 35850772]; MEPCE (BioGRID) [PMID 29845934]; METTL14 (IntAct/BioGRID) [PMID 29507755, 36597993]; METTL17 (IntAct/BioGRID) [PMID 32296183]; METTL3 (IntAct/BioGRID) [PMID 29507755]; MFN2 (IntAct/BioGRID) [PMID 23498974, 29676259, 32877691].
VCP interacts with MGMT (BioGRID) [PMID 29540532]; MGST3 (BioGRID) [PMID 31536960]; MKI67 (IntAct/BioGRID) [PMID 26949251]; MKRN1 (BioGRID) [PMID 31640799]; MKS1 (BioGRID) [PMID 29599191]; MOB2 (BioGRID) [PMID 37536630]; MON2 (BioGRID) [PMID 29540532]; MORF4L1 (BioGRID) [PMID 22038470]; MOSPD2 (IntAct) [PMID 29858488]; MRE11 (BioGRID) [PMID 34038735]; MRFAP1 (BioGRID) [PMID 22038470]; MRPL10 (BioGRID) [PMID 29540532]; MRPL39 (BioGRID) [PMID 29540532]; MRPS18B (BioGRID) [PMID 23443559]; MRPS23 (BioGRID) [PMID 23443559]; MRTFB (BioGRID) [PMID 29540532]; MSH4 (BioGRID) [PMID 23964080]; MSX2 (BioGRID) [PMID 35356984]; MT-CO2 (BioGRID) [PMID 31536960]; MTA2 (BioGRID) [PMID 35831314]; MTAP (BioGRID) [PMID 29599191]; MTM1 (BioGRID) [PMID 28675297]; MTMR14 (BioGRID) [PMID 29540532]; MTMR7 (BioGRID) [PMID 28675297]; MTOR (BioGRID) [PMID 23383273].
VCP interacts with MUL1 (BioGRID) [PMID 29599191]; MYC (BIND/BioGRID) [PMID 12808131, 29467282, 36424410]; MYCBP2 (BioGRID) [PMID 35271311]; MYO1D (BioGRID) [PMID 29540532]; MYO6 (IntAct/BioGRID) [PMID 29467281]; NAA40 (BioGRID) [PMID 33916271]; NACA (BioGRID) [PMID 35831314]; NACA2 (BioGRID) [PMID 22939629, 26344197]; NAMPT (BioGRID) [PMID 35562734]; NAPA (IntAct/BioGRID) [PMID 23383273, 28877994]; NAPG (IntAct) [PMID 28877994]; NASP (BioGRID) [PMID 22939629, 35831314]; NBEA (BioGRID) [PMID 23383273]; NBN (BioGRID) [PMID 34038735]; NBR1 (BioGRID) [PMID 33545068]; NCAPG (BioGRID) [PMID 35831314]; NCAPH (IntAct/BioGRID) [PMID 23383273, 26496610]; NCBP2 (IntAct) [PMID 32960270]; NCDN (BioGRID) [PMID 23383273]; NCOA1 (BioGRID) [PMID 16051665]; NDRG1 (IntAct/BioGRID/HPRD) [PMID 17220478, 35562734]; NDUFA13 (BioGRID) [PMID 29540532]; NDUFA6 (BioGRID) [PMID 31536960]; NDUFA8 (BioGRID) [PMID 31536960]; NDUFA9 (BioGRID) [PMID 31536960].
VCP interacts with NDUFS1 (BioGRID) [PMID 31536960]; NDUFS3 (BioGRID) [PMID 31536960]; NDUFS7 (BioGRID) [PMID 31536960]; NDUFS8 (BioGRID) [PMID 31536960]; NDUFV1 (BioGRID) [PMID 31536960]; NDUFV2 (BioGRID) [PMID 31536960]; NEB (BioGRID) [PMID 29599191]; NEK2 (BioGRID) [PMID 23383273]; NEMP1 (BioGRID) [PMID 29599191]; NEPRO (BioGRID) [PMID 23383273]; NEURL4 (IntAct) [PMID 29426014]; NF1 (BioGRID) [PMID 22105171]; NFKB1 (BioGRID) [PMID 26112410]; NFKB2 (BioGRID) [PMID 23383273]; NFKBIA (IntAct/BioGRID/HPRD) [PMID 9452483, 10930447, 14743216, 23383273, 23393163, 24248593 and 1 more]; NFKBIB (IntAct) [PMID 14743216]; NFKBIE (IntAct) [PMID 14743216]; NFX1 (BioGRID) [PMID 31059266]; NGLY1 (IntAct/BioGRID) [PMID 15362974, 16807242, 20414249, 22119785, 29540532, 35271311]; NIBAN2 (BioGRID) [PMID 35562734]; NIFK (BioGRID) [PMID 29540532]; NIPSNAP1 (BioGRID) [PMID 23443559]; NIPSNAP2 (BioGRID) [PMID 23443559, 31536960]; NKX2-1 (BioGRID) [PMID 28192407]; NMD3 (BioGRID) [PMID 23383273, 35562734].